Gene set: KYSE270
Species: Homo sapiens
Database: Harmonizome dataset CCLE Cell Line Gene Mutation Profiles
Description: disease: carcinoma, squamous cell (Cell Line Ontology, CLO_0007131)
Set type: cell line
Association: gene-cell line associations by mutation of gene in cell line
Measurement: gene mutation by hybrid capture sequencing

Genes (116):
ABCA3 TRPS1 PRKDC NR1H2 CHUK AAK1 FZD1 EPHA8 ADGRB1 NR3C1 SHC1 TTN MN1 ERN2 MAST1 HEPH NCAM1 CPAMD8 BCL6 RAD50 TP53 MYH11 FER DNMT3B NPAT
HNF1A CDK19 F8 ERBB3 PIK3C2A KMT2C ETV1 GRIA3 IKZF1 NEK3 KAT7 DOCK3 NFATC1 XPO4 PTPRU NOTCH1 RGS22 MAP4K2 MAML2 MLLT6 ILK TRRAP PALB2 BTRC ALPK2
AKAP9 ALPK1 TRIO FMN2 C1QTNF12 TFPT NLRP1 DEK PIKFYVE TCL6 CLTCL1 RECQL4 LRRK1 HDAC2 MAML3 MYLK CEP43 VEGFC ACVR2B CYP1B1 SPEN KALRN ARFGEF1 RPS6KA5 ADAMTS2
MAP3K1 WNK1 FASN FGFR3 SMARCA4 STK31 SLC14A1 CREB3L2 PLK3 PIK3R4 MAP2K4 MAP3K14 ITPR2 NLRP3 TAF1L SLC45A3 SCARA5 PAX3 NUP210 MYH9 INSR AKAP12 ADGRG4 KLK7 FBN2
EGF CATSPERB HERC2 TNN GNAS TP63 IFNA2 KAT6B MYT1 PRKCA NBN GRK1 TBX18 LRRK2 LRP1B SEPTIN9
